# mmu-miR-24-1-5p

Organism: Mus musculus
Source: DIANA-TarBase v9

Targets supported by HITS-CLIP (97):
- Acox1 (acyl-Coenzyme A oxidase 1, palmitoyl)
- Adh5 (alcohol dehydrogenase 5 (class III), chi polypeptide)
- Adprhl1 (ADP-ribosylhydrolase like 1)
- Ago3 (argonaute RISC catalytic subunit 3)
- Aldh4a1 (aldehyde dehydrogenase 4 family, member A1)
- Alpk3 (alpha-kinase 3)
- Amer1 (APC membrane recruitment 1)
- Aplp2 (amyloid beta precursor-like protein 2)
- Arhgef15 (Rho guanine nucleotide exchange factor 15)
- Arid1a (AT-rich interaction domain 1A)
- Atp9b (ATPase, class II, type 9B)
- Cdh2 (cadherin 2)
- Clip1 (CAP-GLY domain containing linker protein 1)
- Cltc (clathrin heavy chain)
- Cmya5 (cardiomyopathy associated 5)
- Ctnna1 (catenin alpha 1)
- Cyfip1 (cytoplasmic FMR1 interacting protein 1)
- Dcaf10 (DDB1 and CUL4 associated factor 10)
- Dhx16 (DEAH-box helicase 16)
- Dip2b (disco interacting protein 2 homolog B)
- Dmd (dystrophin, muscular dystrophy)
- Dnm2 (dynamin 2)
- Dram2 (DNA-damage regulated autophagy modulator 2)
- Dsp (desmoplakin)
- Dst (dystonin)
- Egr1 (early growth response 1)
- Ehbp1 (EH domain binding protein 1)
- Elavl1 (ELAV like RNA binding protein 1)
- Enc1 (ectodermal-neural cortex 1)
- Epb41l2 (erythrocyte membrane protein band 4.1 like 2)
- Fech (ferrochelatase)
- Flnc (filamin C, gamma)
- Fntb (farnesyltransferase, CAAX box, beta)
- Glyr1 (glyoxylate reductase 1 homolog (Arabidopsis))
- Gpd1l (glycerol-3-phosphate dehydrogenase 1-like)
- H1f2 (H1.2 linker histone, cluster member)
- Hectd4 (HECT domain E3 ubiquitin protein ligase 4)
- Heg1 (heart development protein with EGF-like domains 1)
- Helz (helicase with zinc finger domain)
- Ing3 (inhibitor of growth family, member 3)
- Kif1b (kinesin family member 1B)
- Laptm4a (lysosomal-associated protein transmembrane 4A)
- Lrsam1 (leucine rich repeat and sterile alpha motif containing 1)
- Mafg (Maf bZIP transcription factor G)
- Map3k3 (mitogen-activated protein kinase kinase kinase 3)
- Med13l (mediator complex subunit 13-like)
- Midn (midnolin)
- Mif (macrophage migration inhibitory factor (glycosylation-inhibiting factor))
- Mlxip (MLX interacting protein)
- Mmp15 (matrix metallopeptidase 15)
- Mtap (methylthioadenosine phosphorylase)
- Mybpc3 (myosin binding protein C, cardiac)
- Nisch (nischarin)
- Nup155 (nucleoporin 155)
- Obsl1 (obscurin-like 1)
- Otud4 (OTU domain containing 4)
- Pa2g4 (proliferation-associated 2G4)
- Pakap (paralemmin A kinase anchor protein)
- Patl1 (protein associated with topoisomerase II homolog 1 (yeast))
- Pde1c (phosphodiesterase 1C)
- Phf12 (PHD finger protein 12)
- Pik3ip1 (phosphoinositide-3-kinase interacting protein 1)
- Plagl2 (pleiomorphic adenoma gene-like 2)
- Plin3 (perilipin 3)
- Pls3 (plastin 3 (T-isoform))
- Pon2 (paraoxonase 2)
- Prepl (prolyl endopeptidase-like)
- Prkacb (protein kinase, cAMP dependent, catalytic, beta)
- Rasal2 (RAS protein activator like 2)
- Rhoq (ras homolog family member Q)
- Rpl31 (ribosomal protein L31)
- Rpl39 (ribosomal protein L39)
- Scn5a (sodium channel, voltage-gated, type V, alpha)
- Sfxn3 (sideroflexin 3)
- Sgk1 (serum/glucocorticoid regulated kinase 1)
- Shank3 (SH3 and multiple ankyrin repeat domains 3)
- Slc35f5 (solute carrier family 35, member F5)
- Smad5 (SMAD family member 5)
- Smcr8 (Smith-Magenis syndrome chromosome region, candidate 8 homolog (human))
- Smg7 (SMG7 nonsense mediated mRNA decay factor)
- Socs4 (suppressor of cytokine signaling 4)
- Spag7 (sperm associated antigen 7)
- Spag9 (sperm associated antigen 9)
- Syt11 (synaptotagmin XI)
- Tmem9 (transmembrane protein 9)
- Tmtc1 (transmembrane and tetratricopeptide repeat containing 1)
- Tpp2 (tripeptidyl peptidase II)
- Trp53inp1 (transformation related protein 53 inducible nuclear protein 1)
- Ubl4a (ubiquitin-like 4A)
- Utrn (utrophin)
- Vkorc1l1 (vitamin K epoxide reductase complex, subunit 1-like 1)
- Wbp2 (WW domain binding protein 2)
- Wdr7 (WD repeat domain 7)
- Xdh (xanthine dehydrogenase)
- Zfx (zinc finger protein X-linked)
- Zranb1 (zinc finger, RAN-binding domain containing 1)
- Zzz3 (zinc finger, ZZ domain containing 3)
